Organism: Homo sapiens
Source: KEA3, ARCHS4.coexp library
Content: genes co-expressed with the kinase across public RNA-seq samples

Co-expressed genes (300):
IQSEC2, SH3GL2, MAP1A, CELF5, TTBK1, STX1A, SRCIN1, PALM, ARHGEF4, SMIM10L2A, GPRIN1, CLIP3, RIMS2, GRIN2B, SV2A, DOCK3, LRRC4B, DLG3, NCS1, PPFIA3, BSN, DNM1, MPPED1, RIMS3, SPTAN1,
RIMS4, PITPNM3, KCNJ9, PACSIN1, PIANP, CACNG7, PCLO, SYNGR1, DAB2IP, GABBR2, AGAP1, FBXL16, FAM163B, SCN2B, CDK5R2, ST8SIA3, NYAP1, KIAA1549L, CLSTN1, SCN8A, DCLK1, PHF24, CAMKV, SEPTIN3, OLFM1,
KCNC1, PDXP, NRXN2, KIF5A, RUNDC3A, LINGO1, FBXO41, GABBR1, CADM2, PREPL, SLC17A7, ATP2B2, CDK5R1, SOCS7, SYN2, DLGAP3, DDN, TAFA5, RAB3A, APBB1, KIF3C, FAT2, DLGAP1, TTC9, MGAT3,
DIRAS1, SLC6A17, KIF5C, MAPRE3, CAMK2B, AK5, GPR162, ATP8A2, ATP13A2, TMEM151A, ADGRL1, NCAM1, WWC1, SLC25A23, ADAM11, INPP5F, ATP9A, KIAA0513, SCRN1, MPRIP, TMEM178B, GRM4, NFASC, ADGRB2, PTPRN2,
LYNX1, MCF2L, CLCN4, CHRNB2, SLC22A17, SCN3B, MEGF8, KIF1B, JPH3, TPPP, NAP1L2, CNTN1, ENO2, CELSR3, GABRD, DYNLL2, SHANK1, SPTBN4, PGBD5, GABRB3, REEP2, RASGRF1, FAIM2, KCNT1, ATP1A3,
B3GAT1, LHFPL4, VSTM2L, GALNT9, PPP2R2C, CHRM1, NCDN, IDS, SVOP, CALM3, PRKCZ, PRRC2B, UNC5A, NRXN3, ELFN2, CAMSAP3, CA11, CNTNAP1, LMTK3, CEP170B, VAMP2, MYT1L, PHYHIP, HECW1, PRKAR1B,
DLG2, GRIN1, JPH4, KCNA2, SV2B, SCN2A, PSD3, ARHGDIG, STMN3, KCNQ2, KCNB1, ARHGAP35, ATP2B3, LONRF2, SNAP91, CPLX1, ATP6V0A1, RIMKLA, ARHGAP32, EEF1A2, CAMK2A, SH2D5, CASKIN1, PDZD4, PNMA8B,
UNC13A, SPTBN2, UNC80, SNCB, PRKCG, CDH3, CLSTN3, CHST1, TMEM59L, CDC42BPB, MAPT, CADPS, EPB41L1, KCNJ4, PSD, APC2, SYP, APBA1, PNMA2, SHC3, DUSP8, RBFOX3, MAP3K10, ARHGEF9, LGI3,
RAB6B, CADM3, DIRAS2, NSG2, PRR36, STX1B, NMNAT2, PPL, SMIM10L2B, SYN1, NECTIN1, MAP2, CEND1, BRSK2, HCN2, MAPK8IP2, FAM219A, KALRN, RAP1GAP, LMTK2, ADAM22, FAM131B, GNAO1, KCNS1, TMEM151B,
ADCY1, SLC12A5, SYT7, RIMS1, PI4KA, CPLX2, HPCAL4, PAK3, NAPB, SYT11, SCAMP5, APLP1, MTURN, SNPH, DNAJC6, SULT4A1, KIF1A, RBFOX1, DLG4, PKD1, TRIM2, PLEKHA6, CDH22, ARNT2, SLC8A2,
FRMPD4, RAB15, RTN1, CAMK2N1, SRRM3, NDRG4, PNMA8A, RAPGEF4, RPH3A, STXBP1, NLGN2, RAB11FIP4, SEZ6L2, YWHAG, KNDC1, RAB3C, GDI1, BRSK1, ARFGEF3, TMEM179, CELF3, PTPN5, WNK2, MAPK8IP1, NCKAP1,
ANK2, GRIK5, CKMT1A, KLC2, PCDH1, PPFIA4, CELSR2, IQSEC3, CHD5, PRRT2, HSPA12A, ELAVL3, TUBB4A, TMOD2, NGEF, CTNND2, ANKRD24, NPTXR, MGAT5B, OPCML, TMEM130, ASPNAT, SNAP25, CMTM4, ATCAY

Kinase: MAP3K9 (mitogen-activated protein kinase kinase kinase 9)
